GO term: 2-oxopent-4-enoate hydratase activity
Species: Escherichia coli K-12
Database: Gene Ontology annotations
Description: Catalysis of the reaction: 4-hydroxy-2-oxopentanoate = 2-oxopent-4-enoate + H2O.
Identifier: GO:0008684
Parent terms: is a hydro-lyase activity
Aspect: molecular function
Evidence codes: IBA biological aspect of ancestor; IDA direct assay; IEA electronic annotation

Genes annotated directly (1):
- mhpD (2-hydroxypentadienoate hydratase): enables, IDA PMID:9492273; IEA; IBA
